Organism: Arabidopsis thaliana
Source: Gene Ontology annotations
Aspect: biological process
Evidence codes: IGI genetic interaction; IMP mutant phenotype

Genes annotated directly (4):
- AHP3 (histidine-containing phosphotransmitter 3): acts upstream of or within, IGI with AHP5, AHP2, AHP3 PMID:28633292
- AHP2: acts upstream of or within, IGI with AHP5, AHP2, AHP3 PMID:28633292
- AHP5 (histidine-containing phosphotransfer factor 5): acts upstream of or within, IGI with AHP5, AHP2, AHP3 PMID:28633292
- LIS (WD-40 repeat family protein / small nuclear ribonucleoprotein Prp4p-like protein): acts upstream of or within, IMP PMID:17326723

GO term: embryo sac egg cell differentiation
The process in which an uncellularized embryo sac nucleus cellularizes and acquires the specialized features of an egg cell. An example of this process is found in Arabidopsis thaliana.
Identifier: GO:0009560
Synonyms: female gametophyte egg cell differentiation
Parent terms: is a developmental process involved in reproduction; is a cell differentiation; part of female gamete generation; part of megagametogenesis
